Organism: Homo sapiens
Source: Harmonizome dataset DepMap CRISPR Gene Dependency
Set type: cell line
Association: gene-cell line associations by sensitivity of cell line to gene knockdown
Measurement: relative cell proliferation

Genes (112):
- ARK2C (arkadia (RNF111) C-terminal like ring finger ubiquitin ligase 2C)
- IRF3 (interferon regulatory factor 3)
- TRMT10A (tRNA methyltransferase 10A)
- MMADHC (metabolism of cobalamin associated D)
- CTIF (cap binding complex dependent translation initiation factor)
- SPATA31A3 (SPATA31 subfamily A member 3)
- SMAD7 (SMAD family member 7)
- ANKS1A (ankyrin repeat and sterile alpha motif domain containing 1A)
- ZNF20 (zinc finger protein 20)
- ZDHHC5 (zDHHC palmitoyltransferase 5)
- MPHOSPH6 (M-phase phosphoprotein 6)
- YBEY (ybeY metalloendoribonuclease)
- PLA2G15 (phospholipase A2 group XV)
- GORASP2 (golgi reassembly stacking protein 2)
- GLUL (glutamate-ammonia ligase)
- LOXHD1 (lipoxygenase homology PLAT domains 1)
- C1orf210 (chromosome 1 open reading frame 210)
- G6PD (glucose-6-phosphate dehydrogenase)
- PTPRF (protein tyrosine phosphatase receptor type F)
- PTPN20 (protein tyrosine phosphatase non-receptor type 20)
- TP63 (tumor protein p63)
- SNAI2 (snail family transcriptional repressor 2)
- NLRC5 (NLR family CARD domain containing 5)
- TMEM125 (transmembrane protein 125)
- CCDC51 (coiled-coil domain containing 51)
- SLC18A3 (solute carrier family 18 member A3)
- SMPD3 (sphingomyelin phosphodiesterase 3)
- CDH3 (cadherin 3)
- SLC14A2 (solute carrier family 14 member 2)
- TMSB4X (thymosin beta 4 X-linked)
- KLF17 (KLF transcription factor 17)
- ERBB3 (erb-b2 receptor tyrosine kinase 3)
- SLC25A19 (solute carrier family 25 member 19)
- WDR4 (WDR4 tRNA N7-guanosine methyltransferase non-catalytic subunit)
- H2AC1 (H2A clustered histone 1)
- ALKBH8 (alkB homolog 8, tRNA methyltransferase)
- FOXRED1 (FAD dependent oxidoreductase domain containing 1)
- AIMP1 (aminoacyl tRNA synthetase complex interacting multifunctional protein 1)
- MRPL13 (mitochondrial ribosomal protein L13)
- ZNF239 (zinc finger protein 239)
- APOA4 (apolipoprotein A4)
- FKBPL (FKBP prolyl isomerase like)
- NARS2 (asparaginyl-tRNA synthetase 2, mitochondrial)
- DSG3 (desmoglein 3)
- PET100 (PET100 cytochrome c oxidase chaperone)
- ZNF479 (zinc finger protein 479)
- WFDC8 (WAP four-disulfide core domain 8)
- SYT12 (synaptotagmin 12)
- DNAJC19 (DnaJ heat shock protein family (Hsp40) member C19)
- CABP5 (calcium binding protein 5)
- TMEM126B (transmembrane protein 126B)
- TFB1M (transcription factor B1, mitochondrial)
- RBP2 (retinol binding protein 2)
- ITGB1 (integrin subunit beta 1)
- NME6 (NME/NM23 nucleoside diphosphate kinase 6)
- GTF3C6 (general transcription factor IIIC subunit 6)
- IL18RAP (interleukin 18 receptor accessory protein)
- ZNF236 (zinc finger protein 236)
- KNOP1 (lysine rich nucleolar protein 1)
- CEP57 (centrosomal protein 57)
- GFM2 (GTP dependent ribosome recycling factor mitochondrial GFM2)
- ABCA10 (ATP binding cassette subfamily A member 10)
- ADGRL1 (adhesion G protein-coupled receptor L1)
- OR2A25 (olfactory receptor family 2 subfamily A member 25)
- PC (pyruvate carboxylase)
- POTEF (POTE ankyrin domain family member F)
- CCP110 (centriolar coiled-coil protein 110)
- ANK3 (ankyrin 3)
- NDUFA10 (NADH:ubiquinone oxidoreductase subunit A10)
- SPATA31A7 (SPATA31 subfamily A member 7)
- MRPL30 (mitochondrial ribosomal protein L30)
- IVD (isovaleryl-CoA dehydrogenase)
- DOLPP1 (dolichyldiphosphatase 1)
- PDE12 (phosphodiesterase 12)
- ECSIT (ECSIT signaling integrator)
- MRM3 (mitochondrial rRNA methyltransferase 3)
- FNDC8 (fibronectin type III domain containing 8)
- MRPS33 (mitochondrial ribosomal protein S33)
- DDX28 (DEAD-box helicase 28)
- ANKS6 (ankyrin repeat and sterile alpha motif domain containing 6)
- NDUFA1 (NADH:ubiquinone oxidoreductase subunit A1)
- NDUFB2 (NADH:ubiquinone oxidoreductase subunit B2)
- COA6 (cytochrome c oxidase assembly factor 6)
- IFNA2 (interferon alpha 2)
- POLG2 (DNA polymerase gamma 2, accessory subunit)
- H3C11 (H3 clustered histone 11)
- LPIN3 (lipin 3)
- FIS1 (fission, mitochondrial 1)
- NDUFAF7 (NADH:ubiquinone oxidoreductase complex assembly factor 7)
- GADD45GIP1 (GADD45G interacting protein 1)
- MRPS17 (mitochondrial ribosomal protein S17)
- GPBP1L1 (GC-rich promoter binding protein 1 like 1)
- CNTNAP3 (contactin associated protein family member 3)
- COX14 (cytochrome c oxidase assembly factor COX14)
- NDUFAF5 (NADH:ubiquinone oxidoreductase complex assembly factor 5)
- GJA3 (gap junction protein alpha 3)
- ZNF488 (zinc finger protein 488)
- TEDC1 (tubulin epsilon and delta complex 1)
- GOT2 (glutamic-oxaloacetic transaminase 2)
- TAC1 (tachykinin precursor 1)
- CNN2 (calponin 2)
- CMPK2 (cytidine/uridine monophosphate kinase 2)
- VPS4A (vacuolar protein sorting 4 homolog A)
- POLG (DNA polymerase gamma, catalytic subunit)
- RBFA (ribosome binding factor A)
- MRM2 (mitochondrial rRNA methyltransferase 2)
- RBL1 (RB transcriptional corepressor like 1)
- HLCS (holocarboxylase synthetase)
- NPC1 (NPC intracellular cholesterol transporter 1)
- PTCHD4 (patched domain containing 4)
- IBA57 (iron-sulfur cluster assembly factor IBA57)
- MRPS9 (mitochondrial ribosomal protein S9)

Set: UPCISCC040
Oral Cavity Squamous Cell Carcinoma cell line (Cancer Dependency Map)
Link: https://depmap.org/portal/cell_line/ACH-001692
